Disease: spermatogenic failure 13
Species: Xenopus tropicalis
Database: Alliance of Genome Resources disease annotations
Description: A spermatogenic failure that is characterized by autosomal recessive inheritance of azoospermia or oligozoospermia that has material basis in mutation in the TAF4B gene on chromosome 18q11.
Identifier: DOID:0070182
Synonyms: SPGF13; TAF4B-RELATED CONDITION
Parent terms: is a autosomal recessive disease; is a spermatogenic failure
Evidence codes: IEA electronic annotation

Associated genes (1):
- taf4b (TATA-box binding protein associated factor 4b): implicated via orthology, IEA based on TAF4B (Hsa)
